# acid phosphatase activity

Organism: Pseudomonas aeruginosa PAO1
Source: Gene Ontology annotations
Aspect: molecular function
Evidence codes: IEA electronic annotation

Catalysis of the reaction: an orthophosphoric monoester + H2O = an alcohol + phosphate, with an acid pH optimum.

Genes annotated directly (1):
- PA0190 (acid phosphatase): enables, IEA

Identifier: GO:0003993
Parent terms: is a phosphatase activity
